Organism: Xenopus tropicalis
Source: Alliance of Genome Resources disease annotations
Evidence codes: IEA electronic annotation

Associated genes (22):
- add3 (adducin 3): implicated via orthology, IEA based on add3a (Dre)
- adipoq (adiponectin, C1Q and collagen domain containing): marker via orthology, IEA based on ADIPOQ (Hsa)
- cd14 (CD14 molecule): marker via orthology, IEA based on CD14 (Hsa)
- cxcl2 (C-X-C motif chemokine ligand 2): marker via orthology, IEA based on CXCL8 (Hsa)
- cxcl8a (C-X-C motif chemokine ligand 8a gene 1): marker via orthology, IEA based on CXCL8 (Hsa)
- cxcl8a.2 (C-X-C motif chemokine ligand 8a gene 2): marker via orthology, IEA based on CXCL8 (Hsa)
- cxcl8b.2 (C-X-C motif chemokine ligand 8b gene 2): marker via orthology, IEA based on CXCL8 (Hsa)
- dlk1 (delta-like 1 homolog): marker via orthology, IEA based on DLK1 (Hsa)
- ggt1 (gamma-glutamyltransferase 1): marker via orthology, IEA based on GGT1 (Hsa)
- gli2 (GLI family zinc finger 2): marker via orthology, IEA based on GLI2 (Hsa)
- il18 (interleukin 18 gene 1): implicated via orthology, IEA based on IL18 (Hsa) | marker via orthology, IEA based on IL18 (Hsa)
- LOC100494743 (intercellular adhesion molecule 5): implicated via orthology, IEA based on ICAM1 (Hsa)
- LOC100494903 (intercellular adhesion molecule 5): implicated via orthology, IEA based on ICAM1 (Hsa)
- LOC100496716 (interleukin-18): marker via orthology, IEA based on IL18 (Hsa) | implicated via orthology, IEA based on IL18 (Hsa)
- pten (phosphatase and tensin homolog): marker via orthology, IEA based on PTEN (Hsa)
- shh (sonic hedgehog): marker via orthology, IEA based on SHH (Hsa)
- sox17a (SRY-box 17 alpha): implicated via orthology, IEA based on Sox17 (Mmu)
- sox17b (SRY (sex determining region Y)-box 17 beta, gene 1): implicated via orthology, IEA based on Sox17 (Mmu)
- sox17b.2 (SRY (sex determining region Y)-box 17 beta, gene 2): implicated via orthology, IEA based on Sox17 (Mmu)
- spint1 (serine peptidase inhibitor, Kunitz type 1): marker via orthology, IEA based on SPINT1 (Hsa)
- spint2 (serine peptidase inhibitor, Kunitz type, 2): marker via orthology, IEA based on SPINT2 (Hsa)
- tgfb1 (transforming growth factor beta 1): marker via orthology, IEA based on TGFB1 (Hsa)

Disease: biliary atresia
A cholestasis characterized by blockage of the ducts that carry bile from the liver to the gallbladder.
Identifier: DOID:13608
Synonyms: atresia of bile duct; congenital biliary atresia; extrahepatic biliary atresia; Familial Extrahepatic Biliary Atresia; idiopathic extrahepatic biliary atresia
Parent terms: is a cholestasis; is a bile duct disease; is a Digestive System Abnormalities
